Gene set: Brachytelephalangic chondrodysplasia punctata ORPHA:79345
Species: Homo sapiens
Database: Enrichr library Orphanet Augmented 2021
Set type: genes associated with a disease
Resource: http://www.orphadata.org/

Genes (101):
- A1CF (APOBEC1 complementation factor)
- ABCC6P1 (ATP binding cassette subfamily C member 6 pseudogene 1)
- ABCG8 (ATP binding cassette subfamily G member 8)
- ACOX2 (acyl-CoA oxidase 2)
- ADH6 (alcohol dehydrogenase 6 (class V))
- AFP (alpha fetoprotein)
- AGT (angiotensinogen)
- AHSG (alpha 2-HS glycoprotein)
- ALDOB (aldolase, fructose-bisphosphate B)
- AMBP (alpha-1-microglobulin/bikunin precursor)
- APOA1 (apolipoprotein A1)
- APOB (apolipoprotein B)
- APOC3 (apolipoprotein C3)
- APOH (apolipoprotein H)
- ARSL (arylsulfatase L)
- BAAT (bile acid-CoA:amino acid N-acyltransferase)
- C2orf72 (chromosome 2 open reading frame 72)
- C8A (complement C8 alpha chain)
- CALD1 (caldesmon 1)
- CCN2 (cellular communication network factor 2)
- CLDN2 (claudin 2)
- CLRN3 (clarin 3)
- COL27A1 (collagen type XXVII alpha 1 chain)
- COL4A1 (collagen type IV alpha 1 chain)
- COL4A2 (collagen type IV alpha 2 chain)
- CPN1 (carboxypeptidase N subunit 1)
- DDC (dopa decarboxylase)
- EVA1A (eva-1 homolog A, regulator of programmed cell death)
- F10 (coagulation factor X)
- F11 (coagulation factor XI)
- F2 (coagulation factor II, thrombin)
- FABP1 (fatty acid binding protein 1)
- FGA (fibrinogen alpha chain)
- FGB (fibrinogen beta chain)
- FGG (fibrinogen gamma chain)
- FN1 (fibronectin 1)
- FOXA2 (forkhead box A2)
- FOXA3 (forkhead box A3)
- GC (GC vitamin D binding protein)
- GIPC2 (GIPC PDZ domain containing family member 2)
- GJB1 (gap junction protein beta 1)
- GPC6 (glypican 6)
- GYG2 (glycogenin 2)
- HABP2 (hyaluronan binding protein 2)
- HNF1A (HNF1 homeobox A)
- HNF1B (HNF1 homeobox B)
- HNF4A (hepatocyte nuclear factor 4 alpha)
- IGFBP1 (insulin like growth factor binding protein 1)
- IHH (Indian hedgehog signaling molecule)
- KIF12 (kinesin family member 12)
- LAMB1 (laminin subunit beta 1)
- LGR4 (leucine rich repeat containing G protein-coupled receptor 4)
- NAT2 (N-acetyltransferase 2)
- NR0B2 (nuclear receptor subfamily 0 group B member 2)
- NR1H4 (nuclear receptor subfamily 1 group H member 4)
- OLFML3 (olfactomedin like 3)
- OTC (ornithine transcarbamylase)
- PAH (phenylalanine hydroxylase)
- PKDCC (protein kinase domain containing, cytoplasmic)
- PLA2G12B (phospholipase A2 group XIIB)
- PLOD2 (procollagen-lysine,2-oxoglutarate 5-dioxygenase 2)
- PLSCR4 (phospholipid scramblase 4)
- PON2 (paraoxonase 2)
- PRAP1 (proline rich acidic protein 1)
- PRODH2 (proline dehydrogenase 2)
- PROS1 (protein S)
- PTGR1 (prostaglandin reductase 1)
- RBP4 (retinol binding protein 4)
- RBPMS (RNA binding protein, mRNA processing factor)
- RNF128 (ring finger protein 128)
- SALL1 (spalt like transcription factor 1)
- SEC16B (SEC16 homolog B, endoplasmic reticulum export factor)
- SEMA4G (semaphorin 4G)
- SERPINA4 (serpin family A member 4)
- SERPINA5 (serpin family A member 5)
- SERPINA6 (serpin family A member 6)
- SERPINA7 (serpin family A member 7)
- SGK2 (serum/glucocorticoid regulated kinase 2)
- SH3D19 (SH3 domain containing 19)
- SHBG (sex hormone binding globulin)
- SLC17A1 (solute carrier family 17 member 1)
- SLC17A4 (solute carrier family 17 member 4)
- SLC2A2 (solute carrier family 2 member 2)
- SLC38A4 (solute carrier family 38 member 4)
- SLC39A5 (solute carrier family 39 member 5)
- SLC44A3 (solute carrier family 44 member 3)
- SMLR1 (small leucine rich protein 1)
- SPRY4 (sprouty RTK signaling antagonist 4)
- TCIM (transcriptional and immune response regulator)
- TM4SF4 (transmembrane 4 L six family member 4)
- TM4SF5 (transmembrane 4 L six family member 5)
- TM6SF2 (transmembrane 6 superfamily member 2)
- TMEM82 (transmembrane protein 82)
- TMEM98 (transmembrane protein 98)
- TSPAN6 (tetraspanin 6)
- TTR (transthyretin)
- UGT1A9 (UDP glucuronosyltransferase family 1 member A9)
- UGT2A3 (UDP glucuronosyltransferase family 2 member A3)
- UGT2B7 (UDP glucuronosyltransferase family 2 member B7)
- UNC93A (unc-93 homolog A)
- VTN (vitronectin)
